Organism: Homo sapiens
Source: Human Phenotype Ontology gene annotations

Genes with this phenotype in their diseases (7):
- ATN1 (atrophin 1): dentatorubral-pallidoluysian atrophy (OMIM:125370)
- ATXN10 (ataxin 10): spinocerebellar ataxia type 10 (OMIM:603516)
- ATXN2 (ataxin 2): spinocerebellar ataxia type 2 (OMIM:183090)
- ATXN3 (ataxin 3): Machado-Joseph disease (OMIM:109150)
- CACNA1A (calcium voltage-gated channel subunit alpha1 A): spinocerebellar ataxia type 6 (OMIM:183086)
- SPAST (spastin): hereditary spastic paraplegia 4 (OMIM:182601)
- TERT (telomerase reverse transcriptase): dyskeratosis congenita, autosomal dominant 2 (OMIM:613989)

Further genes annotated to more specific terms (2):
- ATXN1 (ataxin 1)
- ATXN7 (ataxin 7)

Phenotype: Genetic anticipation
A type of autosomal dominant inheritance involving a gene that exhibits anticipation, the increase in severity and/or an earlier age of onset in subsequent generations.
Identifier: HP:0003743
Synonyms: Autosomal dominant with genetic anticipation
Parent terms: is a Inheritance qualifier
Child terms with annotated genes: Genetic anticipation with paternal anticipation bias (2)
